Kdm5a
Mus musculus, miEAA, miRTarBase mature

microRNAs (5):
mmu-miR-132-3p, mmu-miR-129-5p, mmu-miR-1192, mmu-miR-495-3p, mmu-miR-34b-5p
